Organism: Mus musculus
Source: RegNetwork

Targets (41):
- Rpl37 (ribosomal protein L37)
- Rps21 (ribosomal protein S21)
- Rpl23 (ribosomal protein L23)
- Rpl3l (ribosomal protein L3-like)
- Rps15 (ribosomal protein S15)
- Qars1 (glutaminyl-tRNA synthetase 1)
- Fau (FAU ubiquitin like and ribosomal protein S30 fusion)
- Rpl4 (ribosomal protein L4)
- Eif3c (eukaryotic translation initiation factor 3, subunit C)
- Eif4g1 (eukaryotic translation initiation factor 4, gamma 1)
- Rps17 (ribosomal protein S17)
- Eif3d (eukaryotic translation initiation factor 3, subunit D)
- Rpl19 (ribosomal protein L19)
- Ptprf (protein tyrosine phosphatase receptor type F)
- Rpl8 (ribosomal protein L8)
- Eif3i (eukaryotic translation initiation factor 3, subunit I)
- Rpl3 (ribosomal protein L3)
- Rpl10a (ribosomal protein L10A)
- Ola1 (Obg-like ATPase 1)
- Eif4e (eukaryotic translation initiation factor 4E)
- Abce1 (ATP-binding cassette, sub-family E member 1)
- Pelo (pelota mRNA surveillance and ribosome rescue factor)
- Eif3a (eukaryotic translation initiation factor 3, subunit A)
- Eif6 (eukaryotic translation initiation factor 6)
- Rpl18a (ribosomal protein L18A)
- Rpl37a (ribosomal protein L37a)
- Eif4h (eukaryotic translation initiation factor 4H)
- Rpl5 (ribosomal protein L5)
- Nme3 (NME/NM23 nucleoside diphosphate kinase 3)
- Rps3 (ribosomal protein S3)
- Eif3k (eukaryotic translation initiation factor 3, subunit K)
- Eif2s1 (eukaryotic translation initiation factor 2, subunit 1 alpha)
- Eif3h (eukaryotic translation initiation factor 3, subunit H)
- Rpl38 (ribosomal protein L38)
- Eif3e (eukaryotic translation initiation factor 3, subunit E)
- Eif3g (eukaryotic translation initiation factor 3, subunit G)
- Snu13 (SNU13 homolog, small nuclear ribonucleoprotein (U4/U6.U5))
- Eif3j2 (eukaryotic translation initiation factor 3, subunit J2)
- Rplp1 (ribosomal protein lateral stalk subunit P1)
- Dkc1 (dyskeratosis congenita 1, dyskerin)
- Rplp0 (ribosomal protein lateral stalk subunit P0)

Regulator: Eif5b (eukaryotic translation initiation factor 5B)
